# fluid transport

Organism: Gallus gallus
Source: Gene Ontology annotations
Aspect: biological process
Evidence codes: IEA electronic annotation

The directed movement of substances that are in liquid form in normal living conditions into, out of or within a cell, or between cells, by means of some agent such as a transporter or pore.

Genes annotated directly (1):
- SLC4A11 (solute carrier family 4 member 11): involved in, IEA

Further genes annotated to more specific terms (19):
- AHCYL1 (adenosylhomocysteinase like 1)
- AQP1 (aquaporin 1)
- AQP10 (aquaporin 10)
- AQP11 (aquaporin 11)
- AQP12A (aquaporin 12A)
- AQP2 (aquaporin 2)
- AQP3 (aquaporin 3)
- AQP4 (aquaporin 4)
- AQP5 (aquaporin 5)
- AQP7 (aquaporin 7)
- AQP8 (aquaporin 8)
- CFTR (cystic fibrosis transmembrane conductance regulator)
- HAS2 (hyaluronan synthase 2)
- ITPR1 (inositol 1,4,5-trisphosphate receptor type 1)
- LOC100857335 (aquaporin-4-like)
- MIP (major intrinsic protein of lens fiber)
- PKP1 (plakophilin 1)
- SLC5A1 (solute carrier family 5 member 1)
- UPK3A (uroplakin 3A)

Identifier: GO:0042044
Parent terms: is a transport
Child terms with annotated genes: water transport (18); epithelial fluid transport (6)
